Set: hl60
Species: Homo sapiens
Database: Harmonizome dataset GeneRIF Biological Term Annotations
Description: HL-60 is a cell line which is the bearer of human acute myeloid leukemia established from the peripheral blood of a 35-year-old woman with acute myeloid leukemia (AML FAB M2) in 1976.. Human acute myeloid leukemia established from the peripheral blood of a 35-year-old woman with acute myeloid leukemia (AML FAB M2) in 1976. (Experimental Factor Ontology, EFO_0002793)
Set type: biological term
Association: gene-biological term associations from literature-supported statements describing functions of genes
Measurement: association by literature curation

Genes (171):
ABCB1, ABCC1, ABL1, AKR1C3, AKT1, ARHGEF11, ASNS, BAG3, BAX, BCAR1, BCL2, BCL2A1, BCL2L1, BCL2L11, BIRC5, BRAP, BRD7, CASP3, CASP8, CASP9, CAT, CBL, CCDC26, CCND1, CD14,
CD38, CD44, CDKN1A, CDKN1B, CDKN2A, CEBPA, CEBPB, CEBPE, CERK, CFLAR, CHEK2, CIP2A, CLIP1, COQ2, CSNK2A1, CTNNBIP1, CUL5, CXCL12, CXCL8, CXCR2, CYBA, CYP24A1, DACH1, DAG1, DAPK1,
DMTF1, DNASE2, DTNA, EED, EZH2, FADS1, FADS2, FAS, FN1, FPR1, FPR2, FPR3, GINS2, GLI2, GMPR2, GNL3, H4C14, H4C16, HIF1A, HNRNPK, HOXA7, HOXA9, HPRT1, ICAM1, IDE,
IDO1, IGHMBP2, IL18, ITGAL, ITGAM, JUN, KDR, KITLG, KLF4, KSR1, KSR2, LITAF, LTB4R, LY96, MAPK1, MAPK14, MAPK3, MAPK8, MCL1, MCM7, MGMT, MMP9, MYC, NAIP, NAT1,
NCF1, NFE2L2, NFKB1, NOTCH4, NOX1, NPC1, NPM1, NQO1, NR4A1, NUCLEOLIN, ORAI1, PA2G4, PARG, PHACTR3, PIK3C2B, PLD2, PLIN1, PPARG, PRKCA, PRTN3, PSME1, PTEN, PTGS2, RAC1, RAC2,
RAF1, RB1, RPA2, RPS6KB2, S100A9, SCD, SELL, SELP, SELPLG, SERPINF1, SFRP4, SLC29A1, SLC9A1, SMAD2, SMAD3, SP1, SP110, SP3, SPI1, SPIN2A, ST3GAL5, STAT5A, SUFU, SUZ12, SYK,
TERT, TFRC, TGFB1, THEMIS2, TNF, TNFSF10, TP53, TRPC1, TRPC3, TRPC6, TUBA1B, UBTF, UGCG, VEGFA, VEGFC, WT1, XAF1, XIAP, XPO1, XPOT, YWHAZ
